Organism: Bos taurus
Source: Gene Ontology annotations
Aspect: biological process
Evidence codes: IBA biological aspect of ancestor; IEA electronic annotation

Genes annotated directly (4):
- IL12B (interleukin 12B): involved in, IEA
- IL12RB1 (interleukin 12 receptor subunit beta 1): involved in, IEA
- IL23A (interleukin 23 subunit alpha): involved in, IBA; IEA
- IL23R (interleukin 23 receptor): involved in, IEA

Further genes annotated to more specific terms (4):
IL18, IL18R1, IL1B, TBX21

GO term: positive regulation of T-helper 1 type immune response
Any process that activates or increases the frequency, rate, or extent of a T-helper 1 type immune response.
Identifier: GO:0002827
Synonyms: up regulation of T-helper 1 type immune response; up-regulation of T-helper 1 type immune response; upregulation of T-helper 1 type immune response
Parent terms: is a positive regulation of adaptive immune response based on somatic recombination of immune receptors built from immunoglobulin superfamily domains; is a regulation of T-helper 1 type immune response
Regulates: positively regulates T-helper 1 type immune response
Child terms with annotated genes: positive regulation of T-helper 1 cell cytokine production (4)
